dolichyl-diphosphooligosaccharide-protein glycotransferase activity
Canis lupus familiaris, Gene Ontology annotations

Catalysis of the reaction: dolichyl diphosphooligosaccharide + protein L-asparagine = dolichyl diphosphate + a glycoprotein with the oligosaccharide chain attached by glycosylamine linkage to protein L-asparagine.

Identifier: GO:0004579
Synonyms: asparagine N-glycosyltransferase activity; dolichyl-diphosphooligosaccharide-protein glycosyltransferase activity; dolichyl-diphosphooligosaccharide:protein-L-asparagine oligopolysaccharidotransferase activity; dolichyldiphosphooligosaccharide-protein glycosyltransferase activity; dolichyldiphosphooligosaccharide-protein oligosaccharyltransferase activity; dolichyldiphosphoryloligosaccharide-protein oligosaccharyltransferase activity
Parent terms: is a oligosaccharyl transferase activity
Aspect: molecular function
Evidence codes: IBA biological aspect of ancestor; IDA direct assay; IEA electronic annotation; ISS sequence or structural similarity

Genes annotated directly (2):
- STT3B (STT3 oligosaccharyltransferase complex catalytic subunit B): enables, IDA PMID:12887896; IEA; ISS; IBA
- STT3A (STT3 oligosaccharyltransferase complex catalytic subunit A): enables, IDA PMID:12887896; IEA; IBA; ISS
